mmu-miR-3572-5p
Mus musculus, DIANA-TarBase v9

Targets supported by HITS-CLIP (4):
Il12rb2, Gmip, Rrm2, Azin1
